RIPK4
Homo sapiens, Harmonizome dataset Pathway Commons Protein-Protein Interactions

receptor-interacting serine-threonine kinase 4. The protein encoded by this gene is a serine/threonine protein kinase that interacts with protein kinase C-delta. The encoded protein can also activate NFkappaB and is required for keratinocyte differentiation. This kinase undergoes autophosphorylation. [provided by RefSeq, Jul 2008] (NCBI Entrez Gene Database, 54101)

Link: http://www.ncbi.nlm.nih.gov/gene/54101
Set type: interacting protein
Association: protein-protein associations from low-throughput or high-throughput protein-protein interaction data
Measurement: association by data aggregation

Genes (9):
- BIRC2 (baculoviral IAP repeat containing 2)
- BIRC3 (baculoviral IAP repeat containing 3)
- PRKCB (protein kinase C beta)
- PRKCD (protein kinase C delta)
- RHOA (ras homolog family member A)
- TRAF7 (TNF receptor associated factor 7)
- UBC (ubiquitin C)
- UBE2D1 (ubiquitin conjugating enzyme E2 D1)
- XIAP (X-linked inhibitor of apoptosis)
